# hemocyte differentiation

Organism: Drosophila melanogaster
Source: Gene Ontology annotations
Aspect: biological process
Evidence codes: IEP expression pattern; IGI genetic interaction; IMP mutant phenotype

The process in which a relatively unspecialized cell acquires the characteristics of a mature hemocyte. Hemocytes are blood cells associated with a hemocoel (the cavity containing most of the major organs of the arthropod body) which are involved in defense and clotting of hemolymph, but not involved in transport of oxygen.

Genes annotated directly (7):
- Adgf-A (Adenosine deaminase-related growth factor A): involved in, IMP PMID:15907156
- Dsor1 (Downstream of raf1): involved in, IGI with hop PMID:11919715
- gcm2 (gcm2): involved in, IEP PMID:12167411
- hop (hopscotch): involved in, IMP PMID:11919715
- mxc (multi sex combs): involved in, IMP PMID:12454071; IMP PMID:32111032
- Raf (Raf oncogene): involved in, IGI with hop PMID:11919715; IMP PMID:11919715
- ytr (yantar): involved in, IMP PMID:15302597

Further genes annotated to more specific terms (27):
asrij, dpp, Dronc, Drp1, gcm, htl, lz, Marf, mTor, N, pnt, pyr, Rac1, Ras85D, RhoL, rl, Ser, srp, Stat92E, sty, Su(H), ths, upd2, upd3, ush,
wg, zfh1

Identifier: GO:0042386
Synonyms: arthropod blood cell differentiation
Parent terms: is a immune system process; is a cell differentiation
Child terms with annotated genes: hemocyte development (7); embryonic hemocyte differentiation (3); larval lymph gland hemocyte differentiation (20); plasmatocyte differentiation (9); crystal cell differentiation (18)
